GDP-L-fucose metabolic process
Sus scrofa, Gene Ontology annotations

The chemical reactions and pathways involving GDP-L-fucose, a substance composed of L-fucose in glycosidic linkage with guanosine diphosphate.

Identifier: GO:0046368
Synonyms: GDP-L-fucose metabolism
Parent terms: is a nucleotide-sugar metabolic process
Child terms with annotated genes: GDP-L-fucose biosynthetic process (5)
Aspect: biological process
Evidence codes: IEA electronic annotation; ISS sequence or structural similarity

Genes annotated directly (1):
- FUT8 (fucosyltransferase 8): involved in, IEA; ISS

Further genes annotated to more specific terms (5):
- FCSK (fucose kinase)
- FPGT (fucose-1-phosphate guanylyltransferase)
- GFUS (GDP-L-fucose synthase)
- GMDS (GDP-mannose 4,6-dehydratase)
- SLC35C1 (solute carrier family 35 member C1)
